# neurotransmitter receptor transport, endosome to postsynaptic membrane

Organism: Mus musculus
Source: Gene Ontology annotations
Aspect: biological process
Evidence codes: IBA biological aspect of ancestor; IDA direct assay; IEA electronic annotation; IEP expression pattern; IMP mutant phenotype; ISO sequence orthology

The directed movement of neurotransmitter receptor from the postsynaptic endosome to the postsynaptic membrane in transport vesicles.

Genes annotated directly (9):
- Lrrc7 (leucine rich repeat containing 7): involved in, IBA
- Nsg1 (neuron specific gene family member 1): involved in, IDA (occurs in glutamatergic synapse; occurs in hippocampal formation) PMID:16037816; IMP (occurs in glutamatergic synapse; occurs in hippocampal formation) PMID:16037816
- Grip2 (glutamate receptor interacting protein 2): involved in, IDA (occurs in glutamatergic synapse; occurs in cerebral cortex) PMID:20956289; IEP (occurs in glutamatergic synapse; occurs in cerebral cortex) PMID:20956289; IMP (occurs in glutamatergic synapse; occurs in cerebral cortex) PMID:20956289; IBA
- Rab8a (RAB8A, member RAS oncogene family): involved in, ISO; IEA
- Rab11a (RAB11A, member RAS oncogene family): involved in, IBA; ISO; IEA
- Vamp4 (vesicle-associated membrane protein 4): involved in, ISO
- Grip1 (glutamate receptor interacting protein 1): involved in, IDA (occurs in glutamatergic synapse; occurs in cerebral cortex) PMID:20956289; IEP (occurs in glutamatergic synapse; occurs in cerebral cortex) PMID:20956289; IMP (occurs in glutamatergic synapse; occurs in cerebral cortex) PMID:20956289; IBA
- Vps35 (VPS35 retromer complex component): involved in, IDA (occurs in glutamatergic synapse; occurs in hippocampal formation) PMID:28384478; IMP (occurs in glutamatergic synapse; occurs in hippocampal formation) PMID:28384478
- Scrib (scribbled planar cell polarity): involved in, IBA; ISO

Identifier: GO:0098887
Parent terms: is a neurotransmitter receptor transport to postsynaptic membrane; is a neurotransmitter receptor transport, endosome to plasma membrane
